Organism: Caenorhabditis elegans
Source: Gene Ontology annotations
Aspect: cellular component
Evidence codes: IBA biological aspect of ancestor; IDA direct assay; IEA electronic annotation; IMP mutant phenotype

Genes annotated directly (62):
- alg-3 (Argonaute (plant)-Like Gene): located in, IDA PMID:38967024
- alg-4 (Putative protein tag-76): located in, IDA PMID:38967024
- amph-1 (Amphiphysin): located in, IDA PMID:26506308
- anc-1 (Calponin-homology (CH) domain-containing protein;KASH domain-containing protein;Nuclear anchorage protein 1): is active in, IBA | located in, IDA PMID:26506308
- cav-1 (Caveolin;Caveolin-1): located in, IDA PMID:16672374
- cccp-1 (CARD domain-containing protein): located in, IDA PMID:24698274; IDA PMID:27191843
- cdc-42 (Cell division control protein 42 homolog): located in, IDA PMID:16996049
- cdc-48.1 (Transitional endoplasmic reticulum ATPase homolog 1): located in, IDA PMID:20977550; IEA
- ced-3 (Cell death protein 3 subunit p17): located in, IDA PMID:20970339; IMP PMID:27723735; IEA
- ced-4 (Cell death protein 4): located in, IDA PMID:10688797; IDA PMID:18042457; IDA PMID:9027313; IDA PMID:9742122; 1 more
- ced-9 (Apoptosis regulator ced-9): located in, IDA PMID:9027313
- cid-1 (4Fe-4S ferredoxin-type domain-containing protein): located in, IDA PMID:19804759
- cnx-1 (Calnexin): located in, IDA PMID:16256074; IEA
- cytb-5.1 (Cytochrome b5): located in, IDA PMID:22419820
- daf-9 (3-ketosteroid oxygenase;Cytochrome P450): located in, IDA PMID:11740945
- dgk-1 (Diacylglycerol kinase): located in, IDA PMID:10677040
- dpy-19 (C-mannosyltransferase dpy-19): located in, IDA PMID:11023868
- dyrb-1 (Dynein light chain roadblock): located in, IDA PMID:17908918
- egrh-1 (Early growth response factor homolog 1): located in, IDA PMID:20736289; IEA
- erh-2 (Enhancer of rudimentary homolog 2): located in, IDA PMID:31216475; IEA
- fbf-1 (Fem-3 mRNA-binding factor 1): located in, IDA PMID:12088146
- gly-12 (Alpha-1,3-mannosyl-glycoprotein 2-beta-N-acetylglucosaminyltransferase): located in, IDA PMID:9867843
- gly-13 (Putative alpha-1,3-mannosyl-glycoprotein 2-beta-N-acetylglucosaminyltransferase): located in, IDA PMID:9867843; IEA
- gly-14 (Alpha-1,3-mannosyl-glycoprotein 2-beta-N-acetylglucosaminyltransferase): located in, IDA PMID:9867843
- henn-1 (Small RNA 2'-O-methyltransferase): located in, IDA PMID:22829772
- hpo-40 (Hypersensitive to pore-forming toxin protein 40): located in, IDA PMID:32338603; IEA
- hsp-90 (Heat shock protein 90): is active in, IBA | located in, IDA PMID:12950278; IEA
- lbp-5 (Fatty acid-binding protein homolog 5): located in, IDA PMID:21697096
- lis-1 (Lissencephaly-1 homolog): located in, IDA PMID:15331665
- ntp-1 (Nucleoside-triphosphatase ntp-1): located in, IDA PMID:15102851
- ogt-1 (UDP-N-acetylglucosamine--peptide N-acetylglucosaminyltransferase;protein O-GlcNAc transferase): located in, IDA PMID:9083068; IEA
- ooc-5 (Torsin-like protein): located in, IDA PMID:11714689
- osm-3 (Osmotic avoidance abnormal protein 3): located in, IDA PMID:9950681
- pdhk-2 (putative): located in, IDA (part of intestine) PMID:22848591
- pid-1 (Protein pid-1): located in, IDA PMID:31216475; IEA
- pid-3 (Protein pid-3): located in, IDA PMID:31216475; IEA
- pkd-2 (Polycystin-2): located in, IDA PMID:18037411
- rde-12 (DEAD-box ATP-dependent RNA helicase rde-12): located in, IDA PMID:24684931; IEA
- rhy-1 (Regulator of hypoxia-inducible factor 1): located in, IDA PMID:16980385
- rsd-2 (AF-9 ANC1 homology domain-containing protein;RSD-2 domain-containing protein): located in, IDA (existence overlaps WBls:0000003) PMID:25258416; IDA PMID:32338603
- rund-1 (RUN domain-containing protein): located in, IDA PMID:24698274
- sel-12 (Presenilin sel-12): located in, IDA PMID:9716525
- sel-2 (Putative neurobeachin homolog): located in, IDA PMID:17215302
- sft-4 (Surfeit locus protein 4 homolog): located in, IDA PMID:24785082
- simr-1 (Protein simr-1): located in, IDA PMID:32338603; IEA
- sir-2.1 (NAD-dependent protein deacetylase sir-2.1): located in, IDA PMID:18923081
- smg-4 (UPF3 domain-containing protein): located in, IDA PMID:11368911
- spas-1 (Spastin homolog): located in, IDA PMID:17531954; IEA
- srf-3 (UDP-galactose/UDP-N-acetylglucosamine transporter srf-3): located in, IDA PMID:15123614
- sut-2 (Zinc finger CCCH domain-containing protein 14): located in, IDA PMID:19273536
- syx-4 (Putative syntaxin-4): located in, IDA PMID:10421575
- tofu-6 (Embryonic developmental protein tofu-6): located in, IDA PMID:31216475; IEA
- tost-1 (Protein tost-1): located in, IDA PMID:31216475
- tra-2 (Sex-determining transformer protein 2): located in, IDA PMID:10783162
- tsp-17 (Tetraspanin-17): located in, IDA PMID:25474638
- ubxn-1 (UBX domain-containing protein 1): located in, IDA PMID:20977550; IEA
- ubxn-2 (SEP domain-containing protein;UBX domain-containing protein;UBX domain-containing protein 2): located in, IDA PMID:20977550; IEA
- ubxn-3 (UBX domain-containing protein 3): located in, IDA PMID:20977550; IEA
- unc-69 (Short coiled-coil protein;Short coiled-coil protein homolog): located in, IDA PMID:16725058
- unc-76 (MitMem_reg domain-containing protein;UNC-76): located in, IDA PMID:16725058
- vps-52 (Vacuolar protein sorting-associated protein 52 homolog): located in, IDA PMID:27191843; IEA
- vps-53 (Vacuolar protein sorting-associated protein 53 homolog): located in, IDA PMID:27191843; IEA

Genes annotated directly: is active in, IBA (9):
- ape-1 (Apoptotic enhancer 1 protein)
- enpl-1 (Endoplasmin homolog)
- F47G9.4 (putative RING finger protein 207 homolog)
- nos-1 (Nanos-type domain-containing protein)
- nos-2 (Nanos-type domain-containing protein)
- pde-2 (putative 3',5'-cyclic phosphodiesterase pde-2)
- ran-2 (Ran GTPase-activating protein 2)
- rme-1 (Dynamin-type G domain-containing protein)
- tag-65 (CID domain-containing protein)

Genes annotated directly: located in, IEA (31):
agef-1, C04H5.1, casc-3, cat-2, chk-1, dcap-2, deps-1, F11G11.5, gld-3, gld-4, glh-1, gras-1, ife-3, ints-13, mina-1, mob-4, odr-7, odr-8, pid-2, pid-4, pid-5, rsef-1, sedl-1, spe-11, T10F2.5,
toca-1, unc-16, unc-45, wago-4, Y57G11C.22, znfx-1

Further genes annotated to more specific terms (14):
- rde-3 (PAP-associated domain-containing protein)
- mut-7 (Exonuclease mut-7)
- cni-1 (Protein cornichon homolog 1)
- rde-8 (RNase NYN domain-containing protein)
- mut-15 (MUTator)
- mut-14 (RNA helicase)
- haf-6 (ABC transporter ATP-binding protein;Mitochondrial potassium channel ATP-binding subunit)
- obr-1 (Oxysterol-binding protein)
- cup-2 (Derlin-1)
- glr-1 (Glutamate receptor 1)
- wee-1.3 (Membrane-associated tyrosine- and threonine-specific cdc2-inhibitory kinase wee-1.3)
- rde-2 (CABIT domain-containing protein;SH2 domain-containing protein)
- mut-16 (MUTator)
- obr-2 (Oxysterol binding protein;Oxysterol-binding protein)

GO term: perinuclear region of cytoplasm
Cytoplasm situated near, or occurring around, the nucleus.
Identifier: GO:0048471
Parent terms: is a cellular anatomical structure; part of cytoplasm
Child terms with annotated genes: perinuclear endoplasmic reticulum (7); mutator focus (8)
